# ABalpapapa

Organism: Caenorhabditis elegans
Source: WormBase anatomy annotations

embryonic cell

Genes expressed here (3):
- egl-18 (Putative transcription factor egl-18): WBPaper00004833
- elt-6 (Transcription factor elt-6): WBPaper00004833
- hcp-3 (Histone H3-like centromeric protein hcp-3): uncertain, WBPaper00005281

Genes expressed here: WBPaper00040986 (4):
- fkh-4 (Forkhead box protein fkh-4)
- ceh-41 (Homeobox domain-containing protein)
- R144.3 (C2H2-type domain-containing protein)
- myrf-2 (Myelin regulatory factor homolog 2, N-terminal)

Identifier: WBbt:0006632
Parent terms: is a embryonic cell
